Organism: Macaca mulatta
Source: Gene Ontology annotations
Aspect: molecular function
Evidence codes: IBA biological aspect of ancestor; IEA electronic annotation

Genes annotated directly (1):
- TALDO1: enables, IEA; IBA

GO term: transaldolase activity
Catalysis of the reaction: sedoheptulose 7-phosphate + D-glyceraldehyde 3-phosphate = D-erythrose 4-phosphate + D-fructose 6-phosphate.
Identifier: GO:0004801
Synonyms: sedoheptulose-7-phosphate:D-glyceraldehyde-3-phosphate glyceronetransferase activity
Parent terms: is a transketolase or transaldolase activity
